Curated Gene Ontology annotations of one organism
Evidence codes: ISS sequence or structural similarity

mitochondrial inner membrane (cellular component, GO:0005743)
- MT-CYB (Cytochrome b): located in, ISS

Organism: Mogera insularis
